Organism: Homo sapiens
Source: ChEA3 tissue library, urinary
Content: genes co-expressed with the factor in samples of this tissue

Co-expressed genes (300):
ZNF253 ZNF708 ZNF254 ZNF100 ZNF93 ZNF682 ZNF493 ZNF626 ZNF257 BNIP3P27 ZNF439 ZNF33A RP11-420K14.6 BRI3BPP1 ZNF611 ZNF91 ZFP14 ATF7IP BNIP3P25 ZNF562 CCNT2 ZNF808 ZNF320 ZNF160 ZNF506
ZNF738 TRIM13 RP11-255H23.2 ZKSCAN1 SCAF11 SNX31 ZFC3H1 ZNF141 ZNF280D KB-1562D12.2 ZMYM2 ZNF292 ARID2 ZNF84 ZNF107 IPO5P1 FNTA ZNF662 ZNF605 ZNF429 BNIP3P10 MINDY2 RNF19A ZNF776 BAZ2B
ZNF836 BNIP3P24 VPS13B CTD-2554C21.2 ZNF606 ZNF28 DTWD1 ZNF528 TBL1XR1 ZNF264 ZNF558 ZNF440 ZNF559 ZNF814 MBTD1 BNIP3P8 KRABD5 ICE2 ZNF83 ZNF681 ZNF321P ZNF660 POU5F2 NAIP ZNF799
RSKR REL KATNBL1 SLC24A2 ZNF610 ZNF426 NAALADL2 RP5-1049G16.4 ZNF154 TIGD1 AVL9 ZNF44 ZNF737 ZNF69 FRY POC1B HERC2P9 ZNF736 USP6NL RP11-124L9.2 BPTF ZNF441 ZNF880 ZNF785 ZNF616
HLA-DQA1 NKTR ZNF542P ZNF551 ZNF37A RP11-1023L17.1 ZNF430 CCSER1 IKZF2 TSHZ2 INTU SERINC5 ZNF571 ZNF587B PIK3C3 ZNF813 MLH3 MSI2 B4GALNT2 SMG1 BRAF RP11-22B10.3 ZNF846 ZBED5 ZNF586
FSIP2 ZNF700 ATF7IP2 CMYA5 ZNF726 ZNF564 ABI2 ZNF671 ZNF555 BNIP3P39 FRK ZNF417 GABPB1 SFT2D2 PFN1P2 SPG11 ZNF680 EFHC1 ZNF561 KLHL24 ZNF780B ZNF790 ZNF587 RP11-705C15.2 RWDD4P1
ZFYVE16 ZNF260 ZNF197 ADAM32 LCOR TOP2B ZNF433 NFAT5 VPS13C ZNF124 ZNF480 SDR42E1 ZNF33B ZNF443 PBX1 ZNF826P RP11-453N18.1 NOPCHAP1 ZNF549 UGGT2 SZT2 ZNF486 ZNF577 ZNF252P ZNF248
ZNF90 TET2 GTF2I AC006539.3 ZNF66 SYNRG UBN2 ZNF268 TXLNGY USP3 OMG RABGAP1L TBCK PLEKHA5 ODF2L UNC13C TIA1 NPIPB4 PUS7L ARMCX4 ZNF250 ZBTB37 GSTO2 ZNF418 GPATCH2L
BNIP3P26 N4BP2 DLEU1 ZNF37BP ARID1B DDI2 RUFY2 DDHD1 PPIP5K2 CHD9 ZNF788P BNIP3P40 CMTR2 ARHGAP28 INTS6 USP8 MGA ZNF730 ZNF544 SEMA6A ZNF397 ZNF26 HOOK3 ZNF623 INSM2
LPP REST USP34 SOS1 RP11-643A5.1 MBD5 PSMD10P1 MCPH1 ZNF470 ZDHHC15 ZNF677 ANGEL2 GSDMB PGAP1 ZNF525 USF3 SPPL2A FZD3 RP11-420A21.1 FAM227B RP11-332O19.2 MAK ATOSA LIMD1 MAML3
ZNF431 SLC35A3 ZNF140 TOGARAM1 AKAP9 EFCAB5 CFLAR RPL9P30 ZNF559-ZNF177 CCDC90B BNIP3P17 APOL4 GOLGA6L9 ZNF442 SIGLEC5 AAK1 OR7A19P ZDHHC21 PGGT1B ZNF717 ZNF519 SPDYE16 L3MBTL1 RP11-8L18.3 ZNF121
AC009060.1 ZNF667 MRTFB RC3H1 ZNF85 CFAP44 SUPT20H HECTD2 NF1 LONP2 CYP19A1 PGBD2 ZNF487 ZNF675 RP11-124L9.1 TECRL MLANA ERVW-1 C8orf44 DIP2C-AS1 ZNF552 RP1-315G1.1 CDKL5 GDAP2 N4BP2L2

Transcription factor: ZNF43 (zinc finger protein 43)
